GO term: NADH dehydrogenase (quinone) (non-electrogenic) activity
Species: Aspergillus nidulans FGSC A4
Database: Gene Ontology annotations
Description: Catalysis of the reaction: NADH + H+ + a quinone = NAD+ + a quinol.
Identifier: GO:0050136
Parent terms: is a NADH dehydrogenase activity; is a NAD(P)H dehydrogenase (quinone) activity
Aspect: molecular function
Evidence codes: IEA electronic annotation

Genes annotated directly (1):
- ANIA_01094 (NADH-ubiquinone reductase (H(+)-translocating) ndiF): enables, IEA
